Organism: Homo sapiens
Source: DSigDB
Evidence: approved drug, ChEMBL activity

Targets (10):
- VDR (vitamin D receptor): Potency 35481.3 nM
- CYP3A4 (cytochrome P450 family 3 subfamily A member 4): Potency 7943.3 nM
- PKM (pyruvate kinase M1/2): Potency 14125.4 nM
- NPC1 (NPC intracellular cholesterol transporter 1): Potency 501.2 nM
- NPSR1 (neuropeptide S receptor 1): Potency 3162.3 nM
- TP53 (tumor protein p53): Potency 12589.3 nM
- NFE2L2 (NFE2 like bZIP transcription factor 2): Potency 18833.6 nM
- MAPT (microtubule associated protein tau): Potency 11220.2 nM
- AHR (aryl hydrocarbon receptor): Potency 707.9 nM
- SMN2 (survival of motor neuron 2, centromeric): Potency 12589.3 nM

Compound: NITAZOXANIDE
